cervicitis
Danio rerio, Alliance of Genome Resources disease annotations

A cervix disease that is characterized by inflammation of the cervix.

Identifier: DOID:2568
Synonyms: cervicitides; uterine cervicitis
Parent terms: is a cervix disease
Evidence codes: IEA electronic annotation

Associated genes (2):
- dre-mir-21-1 (microRNA 21-1): marker via orthology, IEA based on MIR21 (Hsa)
- dre-mir-21-2 (microRNA 21-2): marker via orthology, IEA based on MIR21 (Hsa)
